# imidazolonepropionase activity

Organism: Sus scrofa
Source: Gene Ontology annotations
Aspect: molecular function
Evidence codes: IBA biological aspect of ancestor; IEA electronic annotation

Catalysis of the reaction: (S)-3-(4-oxo-4,5-dihydro-1H-imidazol-5-yl)propanoic acid + H2O = N-formimidoyl-L-glutamate + H+.

Genes annotated directly (1):
- AMDHD1 (amidohydrolase domain containing 1): enables, IEA; IBA

Identifier: GO:0050480
Parent terms: is a hydrolase activity, acting on carbon-nitrogen (but not peptide) bonds, in cyclic amides
